Organism: Canis lupus familiaris
Source: Gene Ontology annotations
Aspect: biological process
Evidence codes: IEA electronic annotation

Genes annotated directly: involved in, IEA (4):
FOXO4, EREG, HEY2, HEY1

Further genes annotated to more specific terms (5):
- DNMT1 (DNA methyltransferase 1)
- NFATC3 (nuclear factor of activated T cells 3)
- NFATC1 (nuclear factor of activated T cells 1)
- PDCD4 (programmed cell death 4)
- NFATC2 (nuclear factor of activated T cells 2)

GO term: negative regulation of smooth muscle cell differentiation
Any process that stops, prevents, or reduces the frequency, rate or extent of smooth muscle cell differentiation.
Identifier: GO:0051151
Synonyms: down regulation of smooth muscle cell differentiation; down-regulation of smooth muscle cell differentiation; downregulation of smooth muscle cell differentiation
Parent terms: is a negative regulation of muscle cell differentiation; is a regulation of smooth muscle cell differentiation
Regulates: negatively regulates smooth muscle cell differentiation
Child terms with annotated genes: negative regulation of vascular associated smooth muscle cell differentiation (5)
